Fndc9
Mus musculus, miEAA, miRTarBase mature

microRNAs (2):
- mmu-miR-181a-5p
- mmu-miR-541-5p
